colon (part 2 of 4)
Rattus norvegicus, TISSUES (Jensen lab), experiments channel; confidence from 1 to 5

The part of the large intestine that extends from the cecum to the rectum.

Identifier: BTO:0000269
Parent terms: part of large intestine; part of colorectum
Aspect: BrendaTissueOBO

Genes annotated directly: confidence 0, MIT, continued:
Ccdc184, Or51e1, Snrpd2l, Phox2a, Tulp3, Prdm10, LOC103691261, Zfp111, Vwa7, LOC102556096, Aqp12a, Sgk2, Klhl38, Ankrd54, Mapk15, Ppara, Dbf4, C1qtnf12, Masp1, Lrrc4c, Sinhcaf, Ago3, Lamp3, Hdc, Peli2,
Zfp385c, Kif9, Entpd3, Mipol1, Plpp7, Tsacc, F1LYI5_RAT, Pax4, Cilp, Mfsd4b2, Gdf11, Nek3, Ttc8, Riiad1, Bmf, Hspa12a, Kbtbd3, Ccdc136, Brwd3, Cysltr2, Snph, Chst11, Lama1, Cd300c2l1, C1ql1,
Nr4a3, Slc6a16, Mrpl36, Mok, Pclo, Ptpdc1, Sofu1, Zfp12, Chst7, Vnn1, Igsf6, Wif1, Tmod2, Phyhipl, Dmkn, Grik5, Dstyk, Marcksl1, Wdr5b, Tlcd1, Kcnma1, Dmtn, Cplx2, Insl3, Dcaf17,
Bpifb6, Adgrg2, Adamtsl3, Zpbp, Arhgap44, Lepr, Lrrc34, Dixdc1, D3ZPV5_RAT, Dzank1, Tmprss9, Alkal2, Adh6a, Dhdh, Tcaim, Pomc, Shisa8, Cep135, Phka2, Nr4a2, Col11a2, Wnt11, Gulo, Slit1, Cyp8b1,
Zfp719, Ptk7, LOC100364509, Adcyap1r1, Tmem200a, Ffar3, Cfap161, Scube3, Hif3a, Nrtn, Lurap1, Zfp516, Epm2a, Iqcf3, Clec4a3, Fbxo10, Depdc1b, St8sia4, Efcab7, Tekt3, C18h18orf54, Rpl23al4, Mmp23, Sh2d1a, Mt4,
Apold1, Map3k7cl, Mx2, Bbof1, Alk, Pilrb-ps1, Kif19, Cfap20dc, M0R5T8_RAT, Map3k1, Nid2, Spry4, Rnf157, Ankrd26, Tceal3, Smtnl2, Cadps, Aldh8a1, Tafa5, Ankrd13d, Gnb4, Sdhaf1, Tshr, Npb, Pappa,
Zfp521, Mtr, Bmerb1, Entpd7, Pimreg, Nefh, Catsper4, Pde10a, Caprin2, Aloxe3, Prima1, Tnp2, Snapc4, Ppp1r2l1, Zfp563, D4A4D6_RAT, Trim30c, F1LTG5_RAT, Ascl2, Layn, Disc1, Myom2, Nppc, H1f1, Krt83,
Gnal, Dzip1l, Ppial4g, Serac1, Tekt1, Cyp2d2, Npas4, Nap1l5, Fam194c, Neil2, Hp, Ntf3, Tmem210, Syngr1, Creb5, Sybu, Bhlha15, Zfp90, Ifit2, Rps19l1, Flvcr1, Cntd1, D4A201_RAT, Rpl10al3, Fut9,
Hoxc5, Hoxc9, Ereg, Klhl4, Lypd1, Stox2, Cdv3l1, Lin9, Arhgap28, Ccr10, Amer1, Clspn, Cacna1h, Col20a1, Rimkla, Sox7, Ccdc179, Tnfrsf19, Hamp, Zscan2, Pilrb2l9, Pde4c, Calhm5, F1M5X4_RAT, Slamf8,
Lta, Mrnip, Slc4a3, Fgf19, Rimklb, Prp2l1, Pnma1, Tbx6, Uhmk1, Linc00176, Cpeb1, Tmem8b, Gatm, Cdyl2, Gask1b, Ier5l, She, Ak1, Kcns3, Pot1b, Tmem59l, Rhbdl1, Lrrc3, Klrb1a, Tnnc1,
Aldh1a7, Svep1, Poli, Rbm24, D3ZXT7_RAT, Zdhhc15, Alpk1, Nptxr, Pih1d2, Jag2, Tlr8, Fosl1, Arsi, Gnmt, Zfp438, Aste1, Abca8a, Hs6st2, Zfp418, Lpcat2, Mkrn3, C13h2orf76, D3Z9G3_RAT, Pcdhb22, Zfp354a,
Tmtc2, Enox2, Kcnj5, Fscn3, Eid2b, Apba1, Zfp120, Parpbp, Chodl, Olah, Itga8, Higd1c, F1M195_RAT, Stxbp4, Abcc2, Inpp5b, Baalc, Gpr37l1, Sgo1, Mturn, Vps13a, Slc8a2, Upk1a, Pram1, Jade3,
L2hgdh, Adra1d, Mfn2, Med12l, Rapsn, Zfp949, Runx2, Tspyl5, Vash2, Cdh2, Tead4, Vwa5al1, Clstn3, Syn1, Itih3, Emilin2, Npy1r, Celf4, Wnt4, Amot, Shc2, Stx1b, Dcun1d3, Xcl1, Zbtb32,
Comp, Fat4, Hlf, Dmac2l, Chrnb1, Adamts3, Pnmt, Adad2, Crppa, Kiaa0319, Hcn3, Pofut3, Gsg1, D3ZZK1_RAT, Zscan20, Dnase1l2, Tmod4, Ret, Sfxn4, Tango6, Lyc2, Cd28, Zfp316, Csf3r, Irs3,
RGD1561143, Asphd1, Caly, Trpc2, Trim45, C1ql3, Haus8l2, Rwdd2a, Arhgap31, C2cd4d, Larp6, Hdac1l, Adamts9, Mtus2, Cetn4, Lgals5, Bicd1, Cmklr1, Colec10, Scnn1b, Kcnip4, Cd109, Lilrb3, Ostn, Tex38,
Paqr5, Ahnak2, Lipt2, Pgbd5, Galnt16, Ftcd, Slamf7, Wipf3, Hsf4, Aif1l, Prx, Tbcel, Kiaa0825, Upk3a, Rad9b, Abcg3l1, Ltc4s, Ece2, Cited1, Grk4, Dpep3, Mtx3, Klk9, Hcar1, Ikzf2,
Ppp1r13l, F2, Cyp46a1, D4A0S2_RAT, Tubb4a, Prr7, Timp4, Usp35, Trem3, Heatr4, H4f3, Tram1l1, Nrg1, Map6, Cfap100, Shq1, Slitrk2, Gpr149, Pspn, M0R838_RAT, C1qtnf7, Ank2, Tacstd2, Zcchc3, Atp8b4,
M0R9K2_RAT, Bbs12, F1M3Y4_RAT, Klhl14, Gdpd3, Nt5m, Ak4, Dcst1, Cmtr2, Tasl, Hmgb3-2, Nlrc5, Notch4, Dpysl4, Jph3, Zfp52, Tmem44, Spag8, C19h16orf46, Il23a, Ikzf4, Akr1c12l1, Cd300c2, Rbm12b, Zfp449,
Inka1, Siglece, Znf846, Pcdhgb4, Amigo1, Clba1, Il22, Klhl11, Dip2a, Pbx4, Zmynd10, Col13a1, Eps8l3, Neurl1b, LOC120099854, Tmprss5, Aknad1, Hspb9, Shbg, Rn50_2_1411.1, Gng3, Diras3, Clic6, D4AD70_RAT, Dpp6,
Gzmk, Scn5a, Zfp322a, Slc36a2, Slc49a3, Apba2, Neto2, Fgd5, Tas2r140, Rn50_X_0691.2, Osmr, Adcy8, Cntfr, Rn50_X_0713.5, Actl6b, Camk2a, Lrrc17, Ptprz1, Dusp4, Col5a3, Cyp2c22, Lcn2, Gata3, F1M7F2_RAT, Sytl5,
Cma1, Rab44, Klrb1f, Tnfrsf17, Gzmb, Fjx1, Efs, Sobp, Gulp1, Acacb, D3ZDM8_RAT, D3ZP59_RAT, Has2, Hist1h4a, Acadsb, Kcnb1, Lmx1a, Gp9, Zfhx4, Spag1, Dcdc2a, Adamts1, Rps27a-ps28, Ankrd55, Cadm1,
B3galnt1, Arsg, Arhgap8, Zfp764, Slc26a11, Msl3l2, Zfp462, Cep350, Ano2

Genes annotated directly: confidence 1, MIT (8681):
1700066B19Rik, 2010106E10Rikl, 2510039O18Rikl, 4933427D14Rikl, 5330417C22Rik, 6430548M08Rikl, 9530082P21Rikl, A0A096MK99_RAT, A0A0G2JYU7_RAT, A0A0G2JZE1_RAT, A0A0G2JZV7_RAT, A0A0G2K5H6_RAT, A0A0G2KB28_RAT, A0A0H2UHJ3_RAT, A3galt2, A4galt, A4gnt, A630001G21Rikl, Aaas, Aacs, Aagab, Aamdc, Aamp, Aar2, Aars1,
Aars2, Aarsd1, Aasdh, Aasdhppt, Aatf, Abca1, Abca12, Abca2, Abca3, Abca7, Abcb10, Abcb4, Abcb6, Abcb7, Abcb8, Abcc3, Abcc4, Abcc5, Abcc9, Abcd3, Abce1, Abcf1, Abcf2, Abcf3, Abcg1,
Abcg2, Abcg3l3, Abcg4, Abhd11, Abhd12, Abhd13, Abhd14b, Abhd17a, Abhd17b, Abhd17c, Abhd18, Abhd2, Abhd4, Abhd5, Abhd6, Abhd8, Abi1, Abi3, Abi3bp, Abitram, Abo, Abo3, Abraxas1, Abraxas2, Abt1,
Abtb1, Acaa1a, Acaca, Acad10, Acad11, Acad9, Acadm, Acads, Acadvl, Acap1, Acap2, Acap3, Acat1, Acat2, Acat2l1, Acbd3, Acbd4, Acbd5, Acbd6, Acd, Ace, Ace2, Acer1, Acer3, Ache,
Acin1, Ackr3, Ackr4, Acly, Aco1, Acot11, Acot13, Acot2, Acot8, Acot9, Acox1, Acox3, Acp1, Acp2, Acp5, Acp6, Acrbp, Acsbg1, Acsf2, Acsf3, Acsl1, Acsl3, Acsl4, Acsl5, Acss1,
Acss2, Acss3, Acta1, Actl6a, Actmap, Actr10, Actr1a, Actr1b, Actr5, Actr6, Actr8, Acvr1, Acvr1b, Acvr2a, Acvrl1, Acy1, Acy3, Acyp1, Ada, Adam15, Adam19, Adam33, Adam9, Adamts10, Adamts15,
Adamtsl4, Adar, Adck2, Adck5, Adcy5, Adcy7, Adcy9, Add1, Add3, Adgra2, Adgra3, Adgre5, Adgrg1, Adgrg5, Adgrl1, Adgrl2, Adgrv1, Adi1, Adipoq, Adipor1, Adipor2, Adissp, Adm2, Adnp, Adora2b,
Adpgk, Adprh, Adprm, Adprs, Adra2a, Adsl, Adss2, Adtrp, Aebp1, Aebp2, Aen, Afdn, Aff1, Aff3, Aff4, Afg2a, Afg3l1, Afg3l2, Aftph, Aga, Agap1, Agap2, Agap3, Agbl5, Ager,
Agfg1, Agfg2, Aggf1, Agk, Agl, Agmat, Agmo, Ago2, Agpat1, Agpat2, Agpat3, Agpat4, Agpat5, Agps, Agr3, Agrn, Agt, Agtpbp1, Agtr1a, Agtrap, Ahctf1, Ahcyl1, Ahcyl2, Ahdc1, Ahr,
Ahsa1, Aicda, Aif1, Aifm1, Aig1, Aim2, Aimp1, Aimp2, Aip, Ak6, Akap1, Akap10, Akap11, Akap12, Akap13, Akap17a, Akap17b, Akap19, Akap7, Akap8, Akap8l, Akap9, Akip1, Akirin1, Akirin2,
Akna, Akr1b1, Akr1c13, Akr1c14, Akr1c19, Akr1c8, Akr1e2, Akr7a2, Akr7a3, Akt1, Akt1s1, Akt2, Akt3, Aktip, Alad, Alcam, Aldh16a1, Aldh1a1, Aldh1b1, Aldh1l1, Aldh3a1, Aldh3a2, Aldh5a1, Aldh6a1, Aldh7a1,
Aldh9a1, Aldob, Aldoc, Alg1, Alg10, Alg11, Alg12, Alg13, Alg14, Alg2, Alg3, Alg6, Alg8, Alg9, Alkbh1, Alkbh2, Alkbh3, Alkbh4, Alkbh5, Alkbh7, Alms1, Alox5ap, Alpi, Als2, Als2cl,
Alyref, Amacr, Ambra1, Amd1, Amdhd2, Ammecr1, Ammecr1l, Amn, Amn1, Amotl2, Ampd2, Ampd3, Amt, Amz1, Amz2, Anapc1, Anapc10, Anapc11, Anapc15, Anapc16, Anapc2, Anapc4, Anapc7, Angel1, Angel2,
Angptl2, Angptl8, Ankfy1, Ankh, Ankhd1, Ankib1, Ankle1, Ankmy2, Ankrd10, Ankrd11, Ankrd12, Ankrd13b, Ankrd13c, Ankrd17, Ankrd28, Ankrd37, Ankrd40, Ankrd44, Ankrd46, Ankrd49, Ankrd50, Ankrd52, Ankrd9, Anks1a, Anks3,
Anks4b, Ankzf1, Ano1, Ano10, Ano6, Ano7, Ano9, Anp32a, Anp32e, Anpep, Antkmt, Antxr1, Antxr2, Anxa1, Anxa13, Anxa3, Anxa5, Anxa6, Anxa7, Aoc3, Ap1ar, Ap1b1, Ap1g2, Ap1m1, Ap1m2,
Ap1s1, Ap1s2, Ap1s3, Ap2a1, Ap2a2, Ap3b1, Ap3d1, Ap3m1, Ap3s1, Ap3s2, Ap4b1, Ap4m1, Ap4s1, Ap5b1, Ap5m1, Ap5s1, Apaf1, Apba3, Apbb1, Apbb1ip, Apbb2, Apbb3, Apc, Apeh, Apex1,
Apex2, Api5, Apip, Aplf, Aplp1, Apmap, Apob, Apobec1, Apobec3, Apobr, Apoc2, Apol3l1, Apol9a, Apoo, Apool, Appbp2, Appl1, Appl2, Aprt, Aptx, Aqp1, Aqp11, Aqp3, Aqp4, Aqp8,
Aqr, Araf, Arap1, Arb2a, Arel1, Arf2, Arfgap1, Arfgap2, Arfgap3, Arfgef1, Arfgef2, Arfip1, Arfip2, Arfrp1, Arglu1, Arhgap1, Arhgap11a, Arhgap12, Arhgap15, Arhgap17, Arhgap18, Arhgap19, Arhgap21, Arhgap25, Arhgap26,
Arhgap27, Arhgap29, Arhgap30, Arhgap32, Arhgap35, Arhgap39, Arhgap42, Arhgap45, Arhgap5, Arhgap9, Arhgef1, Arhgef10l, Arhgef11, Arhgef12, Arhgef16, Arhgef18, Arhgef2, Arhgef25, Arhgef26, Arhgef28, Arhgef3, Arhgef39, Arhgef5, Arhgef6, Arhgef7,
Arid1a, Arid1b, Arid2, Arid3a, Arid3b, Arid4a, Arid5a, Arih1, Arih2, Ark2n, Arl13b, Arl14, Arl14ep, Arl15, Arl16, Arl2, Arl2bp, Arl3, Arl4a, Arl4d, Arl5a, Arl5b, Arl5c, Arl6ip1, Arl6ip4,
Arl6ip5, Arl6ip6, Arl8a, Arln, Armc1, Armc10, Armc5, Armc6, Armc7, Armc8, Armc9, Armcx3, Armh3, Armh4, Arnt, Arpc1a, Arpc5l, Arpin, Arpp19, Arrb1, Arrb2, Arrdc1, Arrdc2, Arrdc3, Arrdc4,
Arsa, Arsb, Arsk, Arsl, Art2b, Art3, Arv1, Arxes2, As3mt, Asah1, Asb13, Asb3, Asb6, Asb7, Asb8, Ascc2, Ascc3, Asf1a, Asf1b, Asgr1, Ash1l, Ash2l, Asl, Asmtl, Asns,
Asnsd1, Aspa, Aspg, Asph, Aspm, Aspscr1, Ass1, Asxl2, Atad1, Atad2, Atad3a, Atat1, Ate1, Atf2, Atf3, Atf5, Atf6, Atf6b, Atf7, Atf7ip, Atg101, Atg12, Atg13, Atg14, Atg16l1,
Atg16l2, Atg2b, Atg3, Atg4b, Atg4c, Atg4d, Atg5, Atg7, Atg9a, Atic, Atl2, Atl3, Atm, Atoh1, Atosb, Atp10b, Atp10d, Atp11a, Atp13a1, Atp13a2, Atp1a2, Atp1b2, Atp1b3, Atp23, Atp2a2,
Atp2b1, Atp2b4, Atp2c1, Atp2c2, Atp5mk, Atp5mk-ps2, Atp6ap2, Atp6v0a1, Atp6v0b, Atp6v0e1, Atp6v0e2, Atp6v1a, Atp6v1b2, Atp6v1c1, Atp6v1d, Atp6v1e1, Atp6v1h, Atp7b, Atp8a1, Atp8b1, Atp8b2, Atp9a, Atp9b, Atpaf1, Atpaf2,
Atpsckmt, Atraid, Atrn, Atxn10, Atxn1l, Atxn2, Atxn2l, Atxn3, Atxn7, Atxn7l1, Atxn7l2, Atxn7l3, Auh, Aurka, Aurkb, Aurkc, Auts2, Aven, Avl9, Avpi1, Axl, Azi2, Azin1, B3galnt2, B3galt2,
B3galt4, B3gat3, B3gnt2, B3gnt3, B3gnt5, B3gnt6, B3gnt7, B4galnt1, B4galt3, B4galt4, B4galt5, B4galt6, B4galt7, B9d2, Babam1, Babam2, Bacc1, Bace2, Bach2, Bad, Bag1, Bag2, Bag3, Bag4, Bag6,
Bahd1, Baiap2, Baiap2l1, Baiap2l2, Bak1, Bank1, Banp, Bap1, Batf, Batf2, Batf3, Bax, Baz1a, Baz1b, Bbip1, Bbln, Bbs10, Bbs2, Bbs4, Bbs9, Bcam, Bcap29, Bcar1, Bcar3, Bcas1,
Bcas2, Bcat1, Bcat2, Bccip, Bche, Bckdha, Bckdhb, Bckdk, Bcl10, Bcl11a, Bcl11b, Bcl2a1, Bcl2l1, Bcl2l11, Bcl2l12, Bcl2l13, Bcl2l14, Bcl2l2, Bcl3, Bcl6, Bcl7b, Bcl7c, Bcl9, Bcl9l, Bco1,
Bco2, Bcor, Bcr, Bcs1l, Bdh1, Bdkrb2, Bdp1, Bend5, Bend7, Bet1, Bet1l, Bex1, Bex2, Bex3, Bfar, Bfsp1, Bhlhe40, Bicd2, Bicdl2, Bicra, Bicral, Bid, Bin1, Bin2, Bin3,
Birc2, Birc3, Birc5, Birc6, Bivm, Bkgd, Blcap, Bles03, Blk, Blm, Blmh, Blnk, Bloc1s2, Bloc1s3, Bloc1s5, Bloc1s6, Bltp1, Bltp2, Bltp3b, Blvra, Blvrb, Blzf1, Bmal1, Bmi1, Bmp1,
Bmp2, Bmp2k, Bmp3, Bmp4, Bmpr2, Bms1, Bmyc, Bnip1, Bnip3, Bnip3l, Bod1, Bod1l1, Bok, Bola1, Bola3, Bop1, Bora, Borcs5, Borcs6, Borcs7, Borcs8, Bpgm, Bphl, Bpifb2, Bpnt1,
Bptf, Brap, Brat1, Brcc3, Brd1, Brd10, Brd3, Brd4, Brd7, Brd8, Brd9, Brf1, Brf2, Bri3, Bri3bp, Brix1, Brpf1, Brpf3, Brwd1, Bsdc1, Bspry, Bst1, Btaf1, Btbd1, Btbd10,
Btbd19, Btbd2, Btbd3, Btbd6, Btbd7, Btbd9, Btd, Btf3l4, Btg2, Btg3, Btla, Btn3a2, Btnl2, Btnl3, Btnl8, Bub1, Bub1b, Bub3, Bud13, Bud23, Bud31, Bysl, Bzw1, Bzw2, C10h16orf89,
C10h16orf90, C10h17orf58, C10h17orf75, C10h1orf35, C10h5orf15, C11h21orf91, C11h22orf39, C11h3orf38, C11h3orf52, C11h3orf70, C12h12orf43, C12h12orf76, C13h1orf115, C13h1orf116, C13h1orf21, C13h1orf53, C13h1orf74, C15h14orf119, C15h14orf93, C16h19orf44, C17h5orf24, C17h6orf62-ps1, C17h7orf25, C18h5orf63, C19h19orf53,
C19h1orf198, C1d, C1galt1, C1galt1c1, C1h10orf143, C1h11orf24, C1h11orf86, C1h11orf98, C1h16orf54, C1h19orf12, C1h19orf47, C1h19orf48, C1h6orf120, C1h9orf40, C1h9orf85, C1qa, C1qb, C1qc, C1qtnf1, C1qtnf2, C1qtnf3, C1qtnf5, C1qtnf6, C1r, C1s,
C2, C20h6orf136, C20h6orf89, C2cd2l, C2cd3, C2cd4b, C2cd5, C2h1orf52, C2h4orf33, C2h5orf22, C2h5orf34, C3h9orf78, C4a, C4b, C4h2orf42, C4h2orf68, C5h1orf122, C5h1orf159, C5h1orf174, C5h1orf210, C5h1orf50, C5h9orf152, C7h19orf25, C7h8orf33, C7h8orf76,
C7h8orf82, C8h11orf65, C8h11orf71, C8h15orf61, C8h19orf38, C9h2orf69, C9h6orf132, C9h6orf141, C9orf72, Ca11, Ca12, Ca13, Ca3, Ca8, Ca9, Caap1, Cab39l, Cabcoco1, Cabin1, Cables1, Cabp4, Cacfd1, Cachd1, Cacna2d1, Cactin,
Cacul1, Cacybp, Cad, Cadm3, Cadps2, Calb2, Cald1, Calhm2, Calhm6, Calu, Camk1, Camk1d, Camk2d, Camk2g, Camk4, Camkmt, Camlg, Camsap1, Camsap2, Camsap3, Camta2, Cand1, Cant1, Cap2, Capg,
Capn1, Capn10, Capn13, Capn15, Capn2, Capn5, Capn7, Capn9, Capza1, Card10, Card14, Card19, Card6, Carhsp1, Carm1, Carmil1, Carmil2, Carnmt1, Cars1, Cars2, Cartpt, Casc3, Casd1, Caskin2, Casp12,
Casp2, Casp3, Casp4, Casp8, Casp8ap2, Casp9, Cast, Casz1, Cat, Cavin1, Cavin2, Cavin3, Cbfa2t2, Cbfa2t3, Cbfb, Cblb, Cblc, Cbll1, Cbr1l2, Cbr3, Cbr4, Cbs, Cbx1, Cbx2, Cbx3,
Cbx4, Cbx5, Cbx6, Cbx7, Cbx8, Cby1, Cc2d1a, Cc2d1b, Ccar1, Ccar2, Ccdc102a, Ccdc107, Ccdc112, Ccdc117, Ccdc12, Ccdc120, Ccdc124, Ccdc125, Ccdc127, Ccdc134, Ccdc137, Ccdc149, Ccdc159, Ccdc163, Ccdc167,
Ccdc17, Ccdc174, Ccdc181, Ccdc22, Ccdc25, Ccdc28b, Ccdc32, Ccdc34, Ccdc43, Ccdc47, Ccdc50, Ccdc51, Ccdc59, Ccdc6, Ccdc61, Ccdc62, Ccdc66, Ccdc68, Ccdc69, Ccdc71, Ccdc71l, Ccdc77, Ccdc80, Ccdc82, Ccdc86,
Ccdc88b, Ccdc88c, Ccdc9, Ccdc90b, Ccdc91, Ccdc92, Ccdc93, Ccdc97, Ccdc9b, Cchcr1, Ccl11, Ccl17, Ccl19, Ccl2, Ccl20, Ccl22, Ccl24, Ccl25, Ccl5, Ccl6, Ccl7, Ccn1, Ccn2, Ccn3, Ccna2,
Ccnc, Ccnd1, Ccnd3, Ccndbp1, Ccne1, Ccne2, Ccnf, Ccng1, Ccng2, Ccnh, Ccnjl, Ccnk, Ccnl1, Ccnq, Ccnt2, Ccny, Ccnyl1, Ccr6, Ccr7, Ccrl2, Ccs, Ccser1, Cct2, Cct6a, Cct8,
Ccz1, Cd14, Cd180, Cd1d1, Cd2, Cd200, Cd22, Cd247, Cd27, Cd274, Cd276, Cd2ap, Cd2bp2, Cd300le, Cd300lf, Cd302, Cd320, Cd34, Cd36, Cd37, Cd38, Cd3d, Cd3e, Cd3g, Cd4,
Cd40, Cd44, Cd47, Cd48, Cd55, Cd59b, Cd5l, Cd6, Cd68, Cd7, Cd72, Cd83, Cd84, Cd86, Cd8a, Cd9, Cd96, Cd99, Cdadc1, Cdan1, Cdc123, Cdc14a, Cdc16, Cdc20, Cdc23,
Cdc25a, Cdc25b, Cdc25c, Cdc26, Cdc27, Cdc37, Cdc37l1, Cdc40, Cdc42bpa, Cdc42bpb, Cdc42bpg, Cdc42ep1, Cdc42ep2, Cdc42ep3, Cdc42ep4, Cdc42se2, Cdc50a, Cdc50b, Cdc5l, Cdc6, Cdc7, Cdc73, Cdca2, Cdca3, Cdca4,
Cdca5, Cdca7, Cdca7l, Cdca8, Cdcp1, Cdh11, Cdh13, Cdh5, Cdhr1, Cdhr2, Cdip1, Cdipt, Cdk1, Cdk10, Cdk11b, Cdk12, Cdk13, Cdk16, Cdk17, Cdk18, Cdk19, Cdk2, Cdk20, Cdk4, Cdk5,
Cdk5rap1, Cdk5rap2, Cdk5rap3, Cdk6, Cdk7, Cdk9, Cdkal1, Cdkl1, Cdkn1a, Cdkn1b, Cdkn2aip, Cdkn2b, Cdkn2c, Cdkn3, Cdo1, Cdpf1, Cdr2, Cdr2l, Cds1, Cds2, Cdt1, Cdv3, Cdyl, Ceacam1, Ceacam18,
Ceacam20, Cebpa, Cebpd, Cebpg, Cebpz, Cebpzos, Cela1, Celf1, Celf2, Cemip2, Cenatac, Cenpc, Cenpe, Cenpf, Cenph, Cenpl, Cenpm, Cenpn, Cenpo, Cenpt, Cenpv, Cenpw, Cep104, Cep120, Cep131,
Cep15, Cep164, Cep170b, Cep19, Cep192, Cep250, Cep295, Cep44, Cep55, Cep57, Cep57l1, Cep63, Cep68, Cep70, Cep72, Cep76, Cep78, Cep83, Cep85, Cep89, Cep95, Cept1, Cerk, Cers2, Cers4,
Cers6, Cert1, Ces1c, Ces1d, Ces2, Ces2a, Ces2b, Ces2g, Ces2h, Ces2j, Cfap141, Cfap20, Cfap298, Cfap36, Cfap410, Cfap45, Cfd, Cfdp1, Cfh, Cfl2, Cflar, Cfp, Cggbp1, Cgn, Cgref1,
Cgrrf1, Chac2, Chaf1a, Chaf1b, Champ1, Chchd2l2, Chchd4, Chchd5, Chchd7, Chd1, Chd1l, Chd2, Chd3, Chd4, Chd6, Chd7, Chd8, Chd9, Chdh, Chek1, Chek2, Cherp, Chfr, Chgb, Chic2,
Chka, Chkb, Chlsn, Chm, Chmp1a, Chmp1b2, Chmp2b, Chmp4c, Chmp5, Chmp6, Chmp7, Chn1, Chn2, Chordc1, Chp1, Chp2, Chpf, Chpf2, Chrac1, Chrd, Chrdl1, Chrm1, Chrm3, Chrna3, Chst1,
Chst12, Chst2, Chst3, Chst4, Chsy1, Chtf18, Chtf8, Chtop, Chuk, Ciao1, Ciao2a, Ciao2b, Ciao3, Ciapin1, Ciart, Cibar1, Cidea, Cideb, Cidec, Ciita, Cilk1, Cinp, Cipc, Cirbp, Cirsr,
Cisd2, Cish, Ciz1, Ckap2, Ckap2l, Ckap4, Ckap5, Cklf, Ckm, Cks1b, Cks2, Clasp1, Clasp2, Clasrp, Clcc1, Clcf1, Clcn3, Clcn5, Clcn6, Clcn7, Cldn12, Cldn23, Cldn4, Cldn5, Cldn8,
Cldnd1, Clec10a, Clec11a, Clec14a, Clec2d, Clec3b, Clec4a1, Clic2, Clic4, Clic5, Clint1, Clip1, Clip2, Clk2, Clk3, Clk4, Clmn, Cln3, Cln6, Cln8, Clns1a, Clock, Clp1, Clpb, Clpp,
Clptm1, Clptm1l, Clpx, Clrn3, Clstn1, Cltc, Cluh, Clybl, Cmah, Cmas, Cmbl, Cmc1, Cmc2, Cmip, Cmss1, Cmtm3, Cmtm4, Cmtm6, Cmtm7, Cmtm8, Cmtr1, Cndp1, Cndp2, Cnep1r1, Cnih1,
Cnih4, Cnksr1, Cnksr3, Cnn3, Cnnm2, Cnnm3, Cnnm4, Cnot1, Cnot11, Cnot12, Cnot2, Cnot4, Cnot6l, Cnot7, Cnot8, Cnot9, Cnp, Cnppd1, Cnpy1, Cnpy2, Cnpy3, Cnpy4, Cnr2, Cnrip1, Cnst,
Cntf, Cntrl, Coa4, Coa5, Coa7, Coasy, Cobl, Cobll1, Cog1, Cog2, Cog3, Cog4, Cog6, Cog8, Col18a1, Col1a1, Col4a1, Col4a2, Col4a4, Col4a5, Col5a1, Col5a2, Col6a1, Col6a2, Col6a4,
Col6a5, Colec12, Colgalt1, Commd1, Commd10, Commd2, Commd3, Commd4, Commd6, Commd7, Commd8, Commd9, Comtd1, Cop1, Copa, Copg1, Copg2, Coprs, Cops2, Cops4, Cops5, Cops6, Cops7a, Cops7b, Cops8,
Copz2, Coq10a, Coq10b, Coq2, Coq3, Coq4, Coq5, Coq6, Coq7, Coq8a, Coq8b, Coq9, Coro1c, Coro2a, Coro7, Coro7-2, Cox10, Cox11, Cox15, Cox16, Cox18, Cox19, Cox20, Cox4i2, Cox6a2,
Cox6b2, Cp, Cpa3, Cpa6, Cpap, Cpd, Cpe, Cpeb4, Cpm, Cpne2, Cpne3, Cpox, Cpped1, Cpq, Cps1, Cpsf1, Cpsf2, Cpsf4, Cpsf6, Cpsf7, Cpt1a, Cpt2, Cptp, Cpxm2, Cr1l,
Cr2, Crabp1, Cracd, Cracdl, Cradd, Cramp1, Crat, Crb3, Crbn, Crcp, Creb1, Creb3, Creb3l2, Creb3l4, Crebbp, Crebl2, Crebrf, Crebzf, Creg1, Creld1, Creld2, Crem, Crim1, Crip2, Cript,
Crispld2, Crk, Crlf2, Crlf3, Crls1, Crnkl1, Crot, Crtc1, Cry1, Cry2, Cryab, Cryba4, Crybg1, Cryl1, Cryzl1, Csad, Cse1l, Csf1, Csf1r, Csf2ra, Csf2rb, Csnk1d, Csnk1e, Csnk1g1, Csnk1g2,
Csnk1g3, Csnk2a1, Csnk2a2, Cspp1, Csrnp1, Csrp2, Cst6, Cst7, Cstf1, Cstf2, Cstf2t, Cstf3, Cstpp1, Ctbp2, Ctbs, Ctc1, Ctcf, Ctdnep1, Ctdsp2, Ctdspl, Ctdspl2, Ctf1, Cth, Ctif, Ctla2a,
Ctnnal1, Ctnnbip1, Ctnnbl1, Ctnnd1, Ctns, Ctps1, Ctps2, Ctr9, Ctsc, Ctse, Ctsf, Ctsl, Ctss, Ctsw, Ctsz, Cttnbp2nl, Ctu1, Ctxn1, Ctxn3, Cuedc1, Cuedc2, Cul1, Cul2, Cul3, Cul4a,
Cul4b, Cul5, Cuta, Cutal, Cutc, Cux1, Cwc15, Cwc22, Cwc25, Cwc27, Cwf19l1, Cwf19l2, Cwh43, Cx3cl1, Cxadr, Cxadrl1, Cxcl10, Cxcl11, Cxcl12, Cxcl14, Cxcl16, Cxcl9, Cxcr4, Cxcr5, Cxhxorf38,
Cxxc1, Cxxc5, Cyb561, Cyb561a3, Cyb561d2, Cyb5b, Cyb5d1, Cyb5r1, Cyb5r3, Cyb5r4, Cybb, Cybc1, Cybrd1, Cyfip1, Cyfip2, Cygb, Cyld, Cyp17a1, Cyp20a1, Cyp27a1, Cyp2c55, Cyp2d1, Cyp2d4, Cyp2j10, Cyp2j4,
Cyp2s1, Cyp2t1, Cyp2u1, Cyp3a62, Cyp3a9, Cyp4f1, Cyp4f17, Cyp4f40, Cyp4f6, Cyp4v3, Cyp51, Cyren, Cyth1, Cyth2, Cyth3, Cyth4, Cytip, Czib, D2hgdh, D3Z7Y4_RAT, D3ZC54_RAT, D3ZC89_RAT, D3ZFF8_RAT, D3ZHP8_RAT, D3ZHU9_RAT,
D3ZJD3_RAT, D3ZMS7_RAT, D3ZMY4_RAT, D3ZN79_RAT, D3ZPN7_RAT, D3ZQ01_RAT, D3ZQ54_RAT, D3ZQM9_RAT, D3ZQR5_RAT, D3ZS61_RAT, D3ZTT9_RAT, D3ZU48_RAT, D3ZU53_RAT, D3ZVW0_RAT, D3ZWF4_RAT, D3ZX87_RAT, D3ZZ08_RAT, D3ZZ95_RAT, D4A1Q0_RAT, D4A1Z2_RAT, D4A269_RAT, D4A4L6_RAT, D4A5Y5_RAT, D4A6V3_RAT, D4A7B1_RAT,
D4A9Q3_RAT, D4AAL7_RAT, D4AAY6_RAT, D4ADK9_RAT, D4ADL1_RAT, Daam1, Dab2, Dach1, Dact2, Dag1, Dagla, Daglb, Dalrd3, Dap, Dap3, Dapk2, Dapk3, Dapp1, Dars1, Dars2, Daxx, Dazap1, Dbn1, Dbndd2, Dbnl,
Dbp, Dbr1, Dbt, Dcaf1, Dcaf10, Dcaf11, Dcaf12, Dcaf13, Dcaf15, Dcaf4, Dcaf5, Dcaf6, Dcaf7, Dcaf8, Dcakd, Dcbld1, Dck, Dclk1, Dclk2, Dclre1a, Dclre1b, Dclre1c, Dcn, Dcp1a, Dcp1b,
Dcph1, Dcps, Dctd, Dctn1, Dctn2, Dctn3, Dctn4, Dctn5, Dctn6, Dctpp1, Dcun1d1, Dcun1d4, Dcun1d5, Dcxr, Dda1, Ddah1, Ddah2, Ddb1, Ddb2, Ddc, Ddhd1, Ddhd2, Ddi2, Ddit3, Ddr2,
Ddrgk1, Ddx1, Ddx10, Ddx18, Ddx19a, Ddx20, Ddx21, Ddx24, Ddx27, Ddx28, Ddx31, Ddx39a, Ddx41, Ddx42, Ddx46, Ddx47, Ddx49, Ddx50, Ddx51, Ddx52, Ddx54, Ddx55, Ddx56, Ddx59, Deaf1,
Decr1, Dedd, Dedd2, Def6, Def8, Defb52, Degs1, Dek, Dele1, Dennd10, Dennd1a, Dennd1b, Dennd1c, Dennd2b, Dennd2d, Dennd3, Dennd4a, Dennd4b, Dennd4c, Dennd5a, Dennd5b, Dennd6a, Dennd6b, Denr, Depdc1,
Depdc5, Deptor, Dera, Derl1, Desi1, Desi2, Det1, Dexi, Dffa, Dffb, Dgat1, Dgat2, Dgcr6, Dgcr8, Dgka, Dgkd, Dgkq, Dgkz, Dglucy, Dguok, Dhcr24, Dhcr7, Dhdds, Dhfr, Dhodh,
Dhps, Dhrs1, Dhrs13, Dhrs3, Dhrs4, Dhrs7, Dhrs7b, Dhrsx, Dhx15, Dhx16, Dhx29, Dhx30, Dhx32, Dhx34, Dhx35, Dhx36, Dhx37, Dhx38, Dhx40, Dhx58, Dhx8, Dhx9, Diablo, Diaph1, Diaph3,
Dicer1, Dido1, Dimt1, Dipk1a, Dipk2a, Dis3, Dis3l, Dis3l2, Disp2, Dkk3, Dlat, Dld, Dlg1, Dlg3, Dlg5, Dlgap4, Dlgap5, Dlst, Dmac1, Dmac2, Dmap1, Dmd, Dmpk, Dmtf1, Dmxl1,
Dnaaf10, Dnaaf2, Dnaaf5, Dnaja1, Dnaja2, Dnaja3, Dnaja4, Dnajb1, Dnajb11, Dnajb12, Dnajb2, Dnajb3, Dnajb4, Dnajb5, Dnajb6, Dnajb9, Dnajc1, Dnajc10, Dnajc11, Dnajc13, Dnajc14, Dnajc15, Dnajc16, Dnajc17, Dnajc18,
Dnajc19, Dnajc2, Dnajc21, Dnajc24, Dnajc25, Dnajc27, Dnajc3, Dnajc30, Dnajc4, Dnajc5, Dnajc7, Dnajc8, Dnajc9, Dnal4, Dnase1, Dnase1l3, Dnase2, Dnlz, Dnm1l, Dnm2, Dnmbp, Dnmt1, Dnmt3a, Dnph1, Dnttip1,
Dnttip2, Dock1, Dock11, Dock2, Dock5, Dock6, Dock7, Dock8, Dock9, Dohh, Dok1, Dok2, Dok3, Dok4, Dolk, Dolpp1, Donson, Dop1a, Dot1l, Dpagt1, Dpcd, Dpep1, Dpf2, Dph1, Dph2,
Dph3, Dph5, Dph6, Dph7, Dpm1, Dpm2, Dpp3, Dpp4, Dpp7, Dpp8, Dpp9, Dpt, Dpy19l1, Dpy19l3, Dpy30, Dpyd, Dpysl2, Dpysl3, Dqx1, Dram1, Dram2, Drap1, Drg1, Drosha, Dsc2,
Dscc1, Dse, Dsg2, Dsn1, Dsp, Dst, Dtd1, Dtd2, Dtnbp1, Dtx1, Dtx2, Dtx3, Dtx4, Dtymk, Duox2, Duoxa2, Dus1l, Dus2, Dus3l, Dusp1, Dusp10, Dusp12, Dusp16, Dusp18, Dusp19,
Dusp2, Dusp23, Dusp3, Dusp5, Dusp6, Dusp7, Dusp8, Dut, Dvl1, Dvl2, Dvl3, Dxo, Dym, Dync1h1, Dync1i2, Dync1li1, Dync1li2, Dync2i1, Dync2i2, Dynll2, Dynlt1, Dynlt3, Dyrk1a, Dyrk1b, Dyrk2,
Dzip1, E2f1, E2f2, E2f3, E2f4, E2f5, E2f6, E2f8, E4f1, Eaf1, Eaf2, Eapp, Ebag9, Ebf1, Ebp, Ebpl, Ecd, Ece1, Echdc1, Eci1, Eci2, Ecm1, Ecpas, Ecrg4, Ecsit,
Ect2, Edc3, Edc4, Edem2, Edem3, Edn1, Edn2, Ednrb, Edrf1, Eea1, Eed, Eef1akmt1, Eef1akmt2, Eef1akmt4, Eef1d, Eef1e1, Eef2k, Eefsec, Eeig1, Eepd1, Efcab14, Efemp1, Efemp2, Efl1, Efna1,
Efna4, Efnb1, Efnb2, Efr3a, Eftud2, Egfl7, Egfl8, Egln1, Egln2, Egln3, Egr1, Egr3, Ehbp1, Ehd1, Ehd2, Ehd3, Ehd4, Ehf, Ehhadh, Ehmt1, Ehmt2, Ei24, Eid1, Eif1a, Eif1ad,
Eif1ax, Eif1b, Eif2a, Eif2ak1, Eif2ak2, Eif2ak3, Eif2ak4, Eif2b1, Eif2b2, Eif2b3, Eif2b4, Eif2b5, Eif2d, Eif2s1, Eif3a, Eif3b, Eif3d, Eif3el1, Eif3i, Eif3j, Eif4a3, Eif4e2, Eif4e3, Eif4ebp1, Eif4enif1,
Eif4g1, Eif4g3, Eif5, Eif5b, Eif5b-2, Eipr1, Elac2, Elavl1, Elf1, Elf2, Elf4, Elk1, Elk3, Elk4, Ell, Ell2, Ell3, Elmo2, Elmo3, Elmod3, Eln, Eloa, Elobl7, Eloc, Elof1,
Elovl5, Elovl7, Elp1, Elp2, Elp3, Elp4-ps1, Elp5, Elp6, Emc1, Emc10, Emc2, Emc3, Emc4, Emc6, Emc7, Emc8, Emcn, Eme2, Emg1, Emid1, Emilin1, Eml1, Eml2, Eml3, Eml4,
Emp2, Emp3, Emsy, Enah, Enc1, Endod1, Endog, Endov, Eng, Engase, Enho, Eno3, Enoph1, Enpp1, Enpp2, Enpp3, Enpp4, Enpp5, Ensa, ENSRNOP00000041638, ENSRNOP00000065457, Entpd2, Entpd4, Entpd5, Entpd6,
Entpd8, Entr1, Entrep3, Eny2, Eogt, Eola1, Ep300, Ep400, Epas1, Epb41, Epb41l2, Epb41l3, Epb41l4a, Epb41l5, Epc1, Epc2, Epha1, Epha2, Ephb2, Ephb3, Ephb4, Ephx1, Ephx2, Epm2aip1, Epn3,
Eprs1, Eps15, Eps15l1, Eps8, Eps8l2, Epsti1, Eral1, Erap1, Erbb2, Erbb3, Erbin, Erc1, Ercc1, Ercc2, Ercc3, Ercc4, Ercc5, Ercc6, Ercc6l, Ercc6l2, Ercc8, Erf, Erg28, Ergic1, Ergic2,
Ergic3, Eri1, Eri2, Eri3, Erich1, Erich4, Erlec1, Erlin1, Erlin2, Ermard, Ermp1, Ern1, Ern2, Ero1a, Ero1b, Erp29, Erp44, Esam, Esco1, Esco2, Esd, Esf1, Espl1, Espn, Esrp1,
Esrp2, Esrra, Ess2, Esyt2, Etf1, Etfbkmt, Etfdh, Etfrf1, Etl4, Etnk1, Ets1, Ets2, Etv1, Etv3, Etv5, Etv6, Eva1a, Eva1b, Evi2a, Evi2b, Evi5, Evi5l, Evpl, Exd2, Exo5,
Exoc1, Exoc3, Exoc3l4, Exoc4, Exoc5, Exoc6, Exoc8, Exosc1, Exosc10, Exosc2, Exosc3, Exosc4, Exosc5, Exosc6, Exosc9, Exph5, Ext1, Ext2, Extl3, Eya3, Ezh1, Ezh2, F11r, F1LME6_RAT, F1LNG6_RAT,
F1LT30_RAT, F1LTY5_RAT, F1LWD0_RAT, F1LYJ1_RAT, F1LYQ0_RAT, F1LYU4_RAT, F1LZ11_RAT, F1LZH0_RAT, F1LZY6_RAT, F1M0B7_RAT, F1M1Q7_RAT, F1M265_RAT, F1M2W3_RAT, F1M405_RAT, F1M4R1_RAT, F1M520_RAT, F1M5L5_RAT, F1M5V3_RAT, F1M663_RAT, F1M6C2_RAT, F1M6G3_RAT, F1M6L8_RAT, F1M7B3_RAT, F1M7L9_RAT, F1M7Z6_RAT,
F1MAE7_RAT, F2r, F2rl1, F3, F8a1, Fa2h, Faap100, Faap20, Fabp5, Fadd, Fads1, Fads2, Fads3, Faf1, Faf2, Fah, Fahd1, Fahd2a, Fam107b, Fam110a, Fam110c, Fam111a, Fam114a1, Fam117a, Fam117b,
Fam120a, Fam133b, Fam135a, Fam13a, Fam13b, Fam149b1, Fam151b, Fam167b, Fam168a, Fam168b, Fam171a1, Fam174a, Fam174b, Fam174c, Fam177a1, Fam185a, Fam193a, Fam193b, Fam20b, Fam216a, Fam220a, Fam222b, Fam234b, Fam241a, Fam241b,
Fam32a, Fam3b, Fam43a, Fam53a, Fam53c, Fam72a, Fam76a, Fam76b, Fam78a, Fam89a, Fam89b, Fam8a1, Fam91a1, Fam98a, Fam98c, Fancc, Fance, Fanci, Fancl, Far1, Far2, Farp1, Farp2, Fars2, Farsa,
Farsb, Fas, Fasn, Fastk, Fastkd1, Fastkd2, Fastkd3, Fat1, Faxdc2, Fbf1, Fbh1, Fblim1, Fbln1, Fbln5, Fbn1, Fbp1, Fbp2, Fbrs, Fbrsl1, Fbxl12, Fbxl15, Fbxl17, Fbxl19, Fbxl20, Fbxl4,
Fbxl5, Fbxl6, Fbxl8, Fbxo11, Fbxo21, Fbxo22, Fbxo25, Fbxo28, Fbxo3, Fbxo30, Fbxo31, Fbxo32, Fbxo33, Fbxo34, Fbxo38, Fbxo4, Fbxo42, Fbxo46, Fbxo5, Fbxo6, Fbxo7, Fbxo8, Fbxo9, Fbxw11, Fbxw17,
Fbxw2, Fbxw4, Fbxw5, Fbxw7, Fbxw8, Fbxw9, Fcamr, Fcer1g, Fcer2, Fcf1, Fcgr2b, Fcgrt, Fcho1, Fcho2, Fchsd1, Fchsd2, Fcna, Fcrl1, Fcrl5, Fcrla, Fdft1, Fdx1, Fdx2, Fdxacb1, Fech,
Fem1a, Fem1b, Fem1c, Fen1, Fer, Fer1l6, Fermt1, Fermt2, Fermt3, Fes, Fez1, Fez2, Ffar2, Ffar4, Fgd2, Fgd3, Fgf1, Fgf7, Fgfr1, Fgfr1op2, Fgfr2, Fgfr3, Fgfr4, Fgfrl1, Fgl2,
Fgr, Fh, Fhip1b, Fhip2a, Fhip2b, Fhl1, Fhl2, Fhl3, Fibin, Fibp, Fig4, Filip1l, Fip1l1, Fitm2, Fiz1, Fkbp10, Fkbp14, Fkbp15, Fkbp3, Fkbp4, Fkbp5, Fkbp7, Fkbp9, Fkbpl, Fkrp,
Fktn, Flad1, Flcn, Fli1, Flii, Flnb, Flnc, Flot1, Flot2, Flrt3, Flt4, Flywch1, Fmc1, Fmnl1, Fmo5, Fmod, Fn1, Fn3krp, Fnbp1, Fnbp1l, Fnbp4, Fndc1, Fndc3a, Fndc3b, Fnip1,
Fnip2, Fnta, Fntb, Folr2, Fos, Foxa1, Foxa2, Foxa3, Foxd2, Foxf1, Foxj2, Foxk1, Foxk2, Foxm1, Foxn2, Foxn3, Foxo1, Foxo3, Foxo4, Foxp1, Foxp4, Fpgs, Fpgt, Fra10ac1, Frg1,
Frk, Frmd4b, Frmd6, Frmd8, Frrs1, Frs2, Fryl, Frzb, Fsaf1, Fst, Fstl1, Fstl3, Fto, Ftsj1, Ftsj3, Fubp1, Fubp3, Fuca1, Fuca2, Fundc1, Fundc2, Furin, Fut1, Fut4, Fut8,
Fxn, Fxr2, Fxyd1, Fxyd2, Fxyd5, Fxyd6, Fyb1, Fyco1, Fyn, Fyttd1, Fzd1, Fzd2, Fzd6, Fzr1, G0s2, G2e3, G3bp1, G3bp2, G3V8Z5_RAT, G4, G6pc3, Gaa, Gab1, Gab2, Gabarapl2
